Organism: Caenorhabditis elegans
Source: Gene Ontology annotations
Aspect: biological process
Evidence codes: IGI genetic interaction; IMP mutant phenotype

Genes annotated directly (8):
- vab-15 (Homeobox protein vab-15): involved in, IMP PMID:11333230
- pdf-1 (Pigment dispersing factor homolog pdf-1): involved in, IMP PMID:22579613
- sma-4 (Dwarfin sma-4;MH2 domain-containing protein): involved in, IGI with sma-5 PMID:17535251; IMP PMID:17535251
- sma-5 (Mitogen-activated protein kinase sma-5;Protein kinase domain-containing protein): involved in, IGI with sma-4 PMID:17535251; IMP PMID:17535251
- ras-1 (R-RAS related): involved in, IMP PMID:24705357
- cav-2 (Caveolin-2): involved in, IMP PMID:19907693
- unc-58 (Potassium channel domain-containing protein;Uncoordinated protein 58): involved in, IMP PMID:8582640
- pdf-2 (Pigment dispersing factor homolog pdf-2): involved in, IMP PMID:22579613

GO term: parturition
The reproductive process in which the parent is separated from its offspring either by giving birth to live young or by laying eggs.
Identifier: GO:0007567
Synonyms: giving birth
Parent terms: is a multi-organism reproductive process; is a multi-multicellular organism process
